ppp1r1b
Homo sapiens, Harmonizome dataset GeneRIF Biological Term Annotations

protein phosphatase 1, regulatory (inhibitor) subunit 1B. This gene encodes a bifunctional signal transduction molecule. Dopaminergic and glutamatergic receptor stimulation regulates its phosphorylation and function as a kinase or phosphatase inhibitor. As a target for dopamine, this gene may serve as a therapeutic target for neurologic and psychiatric disorders. Multiple transcript variants encoding different isoforms have been found for this gene. [provided by RefSeq, Oct 2011] (NCBI Entrez Gene Database, 84152)

Set type: biological term
Association: gene-biological term associations from literature-supported statements describing functions of genes
Measurement: association by literature curation

Genes (4):
DRD2 PGAP3 PPP1R1B MIEN1
